cell cycle progression: abnormal
Candida albicans SC5314, Candida Genome Database phenotype annotations

Progression of cells through the mitotic cell cycle.

Genes whose perturbation gives this phenotype (14):
- CDC5 (polo kinase): repressible, heterozygous diploid, classical genetics PMID:12802083
- CDC14 (phosphoprotein phosphatase): null, homozygous diploid, classical genetics, incomplete dissolution of septa after cell division PMID:36876065
- KIC1 (putative serine/threonine protein kinase): null, homozygous diploid, classical genetics, cells are multinucleate PMID:18843050
- SOG2 (Sog2p): null, homozygous diploid, classical genetics, cells are multinucleate PMID:18843050
- SPA2 (Spa2p): null, homozygous diploid, classical genetics, cells are multinucleate PMID:12940995
- MZT1: repressible, homozygous diploid, classical genetics, cells fail to form normal spindle pole bodies when MZT1 is repressed PMID:27920216
- KIP1 (Kip1p): null, homozygous diploid, classical genetics, transient cell cycle arrest PMID:17573815
- CBK1 (serine/threonine protein kinase): null, homozygous diploid, classical genetics, cells are multinucleate PMID:18843050
- CSM1: null, homozygous diploid, classical genetics, shows defects in mitotic chromosome segregation  PMID:23885115
- MOB2 (Mob2p): null, homozygous diploid, classical genetics, cells are multinucleate PMID:18843050
- FRK1: repressible, homozygous diploid, classical genetics, aberrant nuclear division leading to multinuclear compartments PMID:36879823
- KAR3 (Kar3p): null, homozygous diploid, classical genetics, delayed progression through anaphase PMID:18586948
- HYM1 (Hym1p): null, homozygous diploid, classical genetics, cells are multinucleate PMID:18843050
- CAS4 (Cas4p): null, homozygous diploid, classical genetics, cells are multinucleate PMID:18843050
